# carnosine metabolic process

Organism: Gallus gallus
Source: Gene Ontology annotations
Aspect: biological process
Evidence codes: IBA biological aspect of ancestor; IDA direct assay; IEA electronic annotation

The chemical reactions and pathways involving the dipeptide beta-alanyl-L-histidine (carnosine).

Genes annotated directly (2):
- CARNMT1 (carnosine N-methyltransferase 1): involved in, IDA PMID:26001783; IBA; IEA
- LOC771456 (histamine N-methyltransferase-like): involved in, IDA PMID:23705015

Further genes annotated to more specific terms (1):
CARNS1

Identifier: GO:0035498
Synonyms: carnosine metabolism
Parent terms: is a amino acid metabolic process; is a carboxylic acid metabolic process
Child terms with annotated genes: carnosine biosynthetic process (1)
